Organism: Homo sapiens
Source: GTRD 20.06 (part 2 of 7)
Method: at least one ChIP-seq meta-cluster of the factor in the promoter, -1000 to +100 bp from the transcription start site

Bound genes, continued:
ZNF416 CIAO2A SCD5 SNHG10 CEMIP2 EMP2 ZNF732 AC007663.4 GDI1 ENSG00000261029 ANKRD34B PSMD3 AL121890.5 AURKB CXXC5 SEMA4D ZNF879 ENSG00000267713 ENSG00000271576 ZNF764 LINC02366 ENSG00000276058 SIAH2 U2AF2 PTMS
TMEM132B AL390294.1 THY1 ENSG00000244286 DTD1 LIFR-AS1 SOAT1 KRCC1 EMC2 OGFR WASF1 CUX1 ENSG00000225978 ENSG00000254979 AP001062.2 ENSG00000177822 AC005779.2 LINC00869 SEC23IP ZNF658 KLHL20 ANKAR AC138904.3 CUX2 PUF60
GS1-24F4.2 NDUFA9 MEIOSIN ERN2 LPXN ENSG00000228360 SVIL PROCA1 AP1S3 AC010722.1 AL133396.2 LGR4-AS1 ZFAND3 ALG13 LOC339666 LOC101930100 MTERF3 DENND2D ITFG2-AS1 MED20 BTG3-AS1 DGKH GBF1 GNL3 RIPOR1
ELK4 SLC30A7 ZNF101 TAF9 ARPC4-TTLL3 SSH1 ZNF559-ZNF177 AL161756.1 AKNA GRIN2A MIR3195 AL117335.1 DNAAF5 ENSG00000103472 MT1JP CBR4 TFB1M SRPK2 TMEM47 FRG1BP ENSG00000234393 GFER AL583722.1 PYY2 SCPEP1
ZNF10 XKR9 A2M SNHG11 POU2AF1 ENSG00000230098 HSPA5-DT HADH ENSG00000256108 ZNF133 PCK1 ZNF652 CLPTM1L IQGAP3 BPIFB2 OSBPL11 COPG1 AC127496.5 ENSG00000279227 ENSG00000268870 FGF1 OBSCN CASKIN2 SLC41A2 SHC3
ENSG00000227634 SGSM2 ACADL MIR138-1 MIR191 PJVK IRX1 DPF1 ENSG00000235021 PNMA8A PCGF3-AS1 RHPN1-AS1 ENSG00000218048 DPCD SLC33A1 ENSG00000269054 TBC1D8-AS1 ENSG00000272172 RNF31 CDHR2 TCEA2 ENSG00000272297 COL4A2 MIR125B1 ZNF781
PIM1 TBC1D17 SEC62 CFAP221 MCF2L2 TLX3 AC026191.1 RASSF1-AS1 TDH-AS1 SCNN1B CCNB2 B4GALNT4 KCTD10 CNTN5 ENSG00000279611 MTND1P15 ENSG00000278077 ENSG00000227842 OTUD7B LINC01816 NUDT4 LRRFIP1 H2BC6 CDC42EP1 SLC4A4
NRL SCN9A MRPS18C ENDOG FGGY ENSG00000237682 GLE1 PLEKHG1 HOXC13 ZC3H8 PEX5L NUDT11 RBM26-AS1 SERPINB6 CXCL1 AP5B1 TSSK6 PARK7 ORC5 ENSG00000205794 ENSG00000231100 AFDN AF181450.1 SNAPC2 LECT2
CAMKK2 AC007250.1 TAS1R3 SYTL2 BICDL1 SOD1 AC007493.2 LOC105374235 CYREN DCLRE1A hsa-mir-423 DUSP2 NAP1L2 ENSG00000251118 WT1 PKN1 AC020718.1 MGAT4A PINLYP SLC39A3 AKAP5 RBAKDN CDK5R1 MAFG NRG4
KYNU RNU5B-1 ANKRD33B TBC1D9 GAPDHP16 GATD1 FGL2 HNRNPK ENSG00000261299 LOC124900178 ENSG00000253666 MIR5691 RNU6-1300P SPO11 CYP8B1 BIN2 FBXO27 DNAAF4-CCPG1 KMT2A AC021422.1 RNASEH2B RNU7-169P RTN4RL2 INO80 CBR3-AS1
HAS2 ENSG00000279724 SPIN3 ENSG00000206828 SNORD24 SLC22A14 SDS PCNX3 PHYHD1 ENSG00000245910 ALDH1L1-AS2 ENSG00000229413 ENSG00000270993 SLC37A3 RMP24 MIR762HG SNX10-AS1 MTMR14 MTG1 PRM1 MIR6775 SUCLG2 CAPN15 ENSG00000223734 ENSG00000236008
DDX11-AS1 ZNF132 GOLGA7B-DT PLD1 GIPR SLC25A43 ENSG00000263212 SIX3 ZMIZ1 KCTD15 ZNF75A CCNYL1 FLJ38576 CDC37L1-DT CD83 SPTLC3 NALF2 ERC2 MYEF2 CNKSR1 ENSG00000236156 GGN ATRN DNAAF4 FAUP4
ELAVL2 ENSG00000227671 MOCOS MAP2K6 EPHB6 TCP11L2 AL049870.3 AL353708.3 UBE2C MYO7B CDH1 WBP11 FGF8 GGT7 AKAP19 SF3B5 LINC01152 TAF7 SHBG RFFL TRPC2 NIPA1 ATF6 MAP2K5-DT ATAD2B
CYTIP MAP3K8 ANKRD13C ERCC6 NAA80 TRBJ2-7 SLC34A2 RC3H1-DT TBATA ELP4 AC063977.6 MED13L DCAF16 IFIH1 PPP3CA-DT RRP36 ENSG00000248015 MIR27B PLEKHB2 ENSG00000228801 ENSG00000261691 DVL1 ZBTB40 ENSG00000262302 TM2D1
NRXN2 INHBC DKK1 ZNF354B PBX1 VPS9D1 H1-0 ENSG00000228350 MIR4673 STAT4 GBA2 ENSG00000239210 ENSG00000272282 ENSG00000245112 IL5RA ENSG00000268643 ZSCAN2 ACTR3B ENSG00000271855 AL513314.1 AC007686.3 SNORD12C AC010335.1 NUDT9 MIR4488
AC092435.1 MIR638 PDXP WDR83 AC015909.3 OLIG1 VPS51P10 FNTA NCAM2 PDGFB NACC2 LRRC71 CNPY4 ZNF585B MAN2B2 RALYL CDKL2 ADGRA3 ENSG00000259060 LINC02226 BOC MED6 TBC1D23 AC002310.2 ENSG00000257360
ADAMTS2 WDR97 SNORA13 HMBS MAP3K2-DT ELOVL2 PPP3CA RSPH4A BZW1-AS1 AC239800.2 ENSG00000253603 CDIN1 DACH1 ITGA9 TXNL1 WDR44 ENSG00000272277 LINC01234 RAB35-AS1 ZNF497 STMN2 CARNS1 RGS7BP MYH14 FBXO46
ACAD11 WNT5A-AS1 PLA2G3 PSMA7 AC090844.2 TEX2 FBXL5 STPG3-AS1 ENSG00000267676 SNORD58B CPAP LINC02684 TXNL4B COL8A1 ENSG00000213303 ENSG00000246898 CD7 PDE5A CPLANE1 RPL18 ENPP2 EPPK1 PTGIS LMO1 ACTN2
ABCG5 METAP1 SLIRP CPQ LINC02098 HSD17B12 LINC03009 DHRS13 ENSG00000268711 AC126175.2 GRAMD2B ENSG00000215023 PPP1R11 SLC66A2 MRPL4 H3P36 HSPE1 PPP1R27 SMARCD1 TEX56P MED9 FH ENSG00000258504 LRRC18 KCNA2
AL050403.2 GM2A PORCN-DT NIPSNAP3A ENSG00000236751 PTGS1 LOC105372165 CLCN5 SH2D4A AC012560.1 CCDC183 RNY4 TPST1 AC021594.1 PPL ATAT1 LAMB1 ENSG00000255045 MTF2 ADAMTSL5 CDC34 ADGRV1 ENSG00000238164 TMEM80 NME3
TRAJ28 LINC00327 RPP25 AL354811.1 MR1 AC005332.4 AL445490.1 PPP2R5C ENSG00000261420 AC104564.4 LARP4 ENSG00000255073 CSK EXTL2 ENSG00000261067 RPL36 CNTLN AC005324.5 ENSG00000214796 GTPBP2 ZNF214 PIP4K2C ACVR2A SP2 FNDC4
BDKRB2 TMEM265 CDC20 RAD51B LINC02747 CARNMT1 TOE1 DPY30 ITGA5 PHKB PRR5L TNXB GABRB3 ENSG00000272525 MYRF-AS1 MFN1 PQBP1 AC011468.5 LINC00937 AADAT SLC36A1 STK25 BRD4 GOLGA6A ITM2C
TRIM65 ZNF235 TRIM50 CRYBG1 MAGI2-AS3 MAMSTR INA PICK1 NOSIP ELN CORO7-PAM16 GAA GALNT13 EPHA3 ERICH6 PEPD HSDL1 DYNLRB1 EFL1 BANF1 RNF183 TM4SF5 CYBB ACYP1 RPSA
ENSG00000244265 ENSG00000279520 E2F4 SMIM12 KCNIP4 SLC34A3 RNF122 SNORA50C IL16 ARID3B ENSG00000266256 LINC01271 ENSG00000261226 MCPH1 RAD51AP1 ENSG00000204872 KCNA3 OTUB2 ETFBKMT GLIDR ENSG00000250770 AC108868.2 ZNF221 PTGES3L-AARSD1 LINC02843
CACNA1D EFEMP1 MPHOSPH6 MARCHF10-DT ERCC1 JPT1 AC011455.1 MAGI3 P2RY8 PPFIA4 PSMD13 IL6ST-DT ENSG00000279584 RNF123 ZNF559 HIC2 EXPH5 PYGO2 SPRYD7 ENSG00000234535 RAB21 FOXK1 CFB ZMAT4 CA5B
LCOR ATP1B2 SDHA ENSG00000268049 DIPK1A KCMF1 HSD17B13 MIR4432 ATN1 ENSG00000271002 AC092468.1 ENSG00000280987 LITAF ACTN1 ENSG00000245662 TMEM223 ECSIT ISOC1 ENSG00000258503 AC087164.1 HEXA LINC02288 CRYZL2P-SEC16B MYH10 EGFL8
NBEAL2 PSPC1 FAM8A1 GRB7 UFM1 FRS3 AC087392.5 ENSG00000240050 KCTD7 SF3B2 TMEM150B WDR18 ZNF510 SLC9A5 STXBP4 SLC38A2-AS1 OSM CD80 NIN ZNF587B CCDC12 ANKRD62 ZNF552 FXYD3 STARD6
TFAP2A SLC9A3-OT1 MIR6068 ENSG00000275372 LPAR4 MDH1 DDX20 NPB TNK1 LASP1 RIPK2 HSPA9 INAVA CCDC25 PADI3 EXOSC1 ZBTB25 SERF1AP1 MAP3K20 SAP130 AL359551.1 ENSG00000279233 TPD52 ILKAP TREX2
TIMM23B CEBPZ C1orf94 ENSG00000235910 MRPS35 ZNF804B CLCN3 COG1 ENSG00000256615 ST8SIA2 SIRT4 PIEZO1-AS1 AP3S1 AF129408.1 CCER1 PPARA HOXA10-HOXA9 PLIN3 GIMAP7 TCEAL7 THNSL2 CCDC121 SLC16A13 CYP27B1 RNA5SP368
RAD54B ENSG00000259560 ALDOA ZKSCAN7 CORO2A CACUL1 AP001437.1 CU104787.1 NDUFA13 ENSG00000225112 ZNF670-ZNF695 DCUN1D3 LINC02504 IQGAP2 ENSG00000249898 ZBTB8A ENSG00000234699 H2AC16 P2RY10 ENSG00000269107 TST PPP5D1P ENSG00000274114 N4BP2 ENSG00000230571
SASH1 RTL8B ZSCAN12 ATP6AP2 ENSG00000264093 ZNF7 COP1 RPS6KA1 ENSG00000260459 MARCHF6-DT KATNB1 CADPS2 MST1R EEF2KMT CFAP97 MAPK10 APOBEC3F TMEM239 CAD FOXN4 WWTR1 TELO2 ZSWIM9 CPSF3 SLC2A3
CCDC102B WDR35 LINC01730 SARNP LINC02643 GATAD2B PROK2 BLTP1 LINC02268 PFKL RABGGTB AKAP11 CLUHP3 RN7SL471P SYT5 BTN2A3P SRL MEF2C-AS1 PDHA1 BSCL2 ARFGAP2 ENSG00000248092 ENSG00000272068 PAFAH1B1 OTUD6B
ENSG00000255236 ZNF829 SLX4IP EXOC3L4 MSRA PRO1804 MIR4710 PMS2 FANCM ENSG00000269533 MIR5008 PTRHD1 ZNF75D BORCS8 HNF1B MIR1915 LOC124904048 SLC35F6 ROCK2 ZNF556 CCDC102A CAPRIN2 ENSG00000236333 IPO8 KCNC2
CIART TTC36-AS1 HPDL ENSG00000111780 ITPRIP CDCA4 ANKRD9 L3MBTL2 XAF1 ENSG00000242444 ROCK1P1 AC051619.6 FBXL19-AS1 VASP ATL1 DLGAP4-AS1 RPS8 LOC105372703 KIF16B FMO5 LRP11 IL17REL CA9 SLC26A5 AC023509.3
SEC14L1 POLM ARHGEF16 SSPN PSKH2 TIMM22 RNA5SP412 NABP2 Z82214.1 ERAP2 PCSK9 CBFB SEPTIN9 ENSG00000229792 GLIPR1 H3C7 MAP4K5 FBXO33 AL591895.1 PSCA TEPSIN AC079174.1 CPSF2 ENSG00000236442 BCAS4
FRY FOXN2 SETD5 AC134312.6 AC124067.4 PRSS36 CAMK2N2 AL450306.1 NCOA2 ATP2A3 IGF2R SDF2L1 MIDN APPL2 SNORA26 ASAP2 VPS37D LYPD2 VANGL1 AP001267.4 MACO1 IZUMO1 TMEM131L ENSG00000277142 MRPL50
VSTM2A PIH1D2 CERS1 YAF2 SRSF4 GGCTP1 RAB11FIP2 PAX5 LOC105373974 NUDT18 LPO ENSG00000279495 LHX1 MIR124-2HG ATXN7L3-AS1 FHL2 PWWP2A ZNF180 ENSG00000273171 AHRR LINC00200 BSN-DT VSTM5 SSU72 TRAPPC4
TXNDC16 ENSG00000249141 AC136475.4 MIR22HG FAM86FP IHH CNNM2 ENSG00000225914 GRN ASNSD1 ASPN RBP1 HOXA11 ENSG00000197912 AL445248.1 SCIMP GPR75 ADAM20P1 SREK1 ACP5 HTR6 SLC7A8 C1GALT1C1L ST14 TTK
ITGAL IGHV3-21 AP001453.1 SFPQ SNHG26 MIR223HG ENSG00000224886 RAB30 ABCC2 RAB26 HMGB3P4 ADAM28 PLOD2 ENSG00000223653 LINC01647 AP000697.1 BCL2L11 AL357033.3 IRX2 GDPGP1 ARL16 NFE2 LBR AP4M1 KDM5B
ZNF283 ARHGAP28 AL023803.3 SALL3 CFAP90 ENSG00000282728 PKN2 FICD SPRYD3 LOC124903670 AC069234.5 AC009119.2 TOB1-AS1 AC012485.1 FNBP1L LRG1 SLC35C1 HDHD5-AS1 TUBGCP6 TRAIP PSRC1 ENSG00000263627 SLC67A1-AS AC074138.1 GAP43
HS3ST2 ZNF566 PRPSAP2 AC134312.3 XYLB LPAR5 SLC9A1 UCHL3 TRAM2-AS1 CHMP1B CARD19 POMZP3 ENSG00000280671 AP4E1 SLC67A1 DNAJC4 ENSG00000246596 ZBED5 GSTCD RNF217 CHROMR ENSG00000262001 AC114488.3 SEPTIN3 PRMT5-DT
AIF1 ZNF816 SERPINE2 AC090607.5 ENSG00000242440 PDXK LINC02532 MIR4252 ZFYVE26 ENSG00000268133 SF3B1 RTN4IP1 FNDC10 SAMD4B ZNF571 DPPA2 ENSG00000227799 GJB6 DTD2 AC135050.3 RHOQ ERAL1 FBXO21 FBXO7 CHTF18
PNP LINC00466 NOMO1 RASAL2-AS1 AC011474.2 NCK1 AL161669.3 PRPH BCL11A SREBF2 RDH14 AZIN2 AC015574.1 TYSND1 AL162713.1 FKBP10 AC002456.1 KBTBD8 INTS10 RNF138 COL5A3 ANKRD13A PTPRD-AS1 GRB2 GON4L
OSBPL7 ENSG00000263293 CRB2 MMP28 NXPH1 KCTD21 ENSG00000263125 TRIP11 ENSG00000280187 ADAM19 ARHGAP1 UXS1 SEC63 ADA ELAVL3 WNT7A GASK1A GALK1 AC245014.3 AC016831.1 CCNT2 LOC100130357 SAXO6 LTA4H LYRM7
ENSG00000234267 LINC01391 PTGFR HTR1B ZNF426 CFAP276 POP7 ENSG00000235663 IRF9 ADARB2-AS1 SETX AKR1E2 ZYG11B DNAAF2 ENSG00000230530 AL161668.4 PRSS16 RRP8 IGHV3-23 LIN54 METTL1 BAIAP2L1 CREBZF RNU1-2 KLHL18
SMARCA5 EIF5AP2 TBK1 DHTKD1 PRCC BX255925.1 CSE1L-DT ISM1 SOHLH2 LOC124906209 ZC3HAV1L UQCRB SIAE VAV2 CCDC24 PITPNM1 AC145285.6 TMEM38A FRMD8 AC011815.2 SLC29A1 MRM3 TSHZ2 ARL2-SNX15 RNF180
CNTN1 TSC22D1 PPP1R13B-DT MIR1301 AL139246.4 AP000781.1 AC025766.1 RPL7P44 GPX4 POLB OAZ3 ZNF215 MRPL13 ST3GAL3 RBM10 TM4SF1 MAGEL2 CNTNAP5 SLC35E3 FRAT1 RETREG1 SLC6A6 DEUP1 CTHRC1 ENSG00000237637
ZIC2 IRF6 CACNA2D3-AS1 ENSG00000232722 CAMKK1 FKBP7 DOC2A ENSG00000255104 AL390066.1 EGFR LINC01145 PRKAR2A ZNF561-AS1 ENSG00000230641 SULT1C2 CFAP184 SLFN12 GATA6 DPF2 PABPC4L AL031848.1 SMG7 C22orf39 UBE2Q2P6 BMP8B
ENSG00000279631 VAMP8 ENSG00000228702 PSTPIP1 ANG TXLNGY UCHL1-DT PCBD1 MTFR1 GINS4 RESF1 PTER ZFP69 REC8 SSBP4 NQO2 TSPAN6 C1QL3 RBM18 PANO1 THNSL1 KLK10 ENSG00000257327 CD244 PURPL
ENSG00000261233 ENSG00000254010 KRABD1 SLC25A46 RPS4XP16 TMED5 ALDH4A1 COMMD10 MAPK4 PDE4B JMJD8 TSPO AURKAIP1 SNORD34 LINC01359 GAMT ADCY5 XKR4-AS1 BRD3OS SKIC2 ZHX1-C8orf76 UNC119 AC018761.4 WNT3 ZNF114
RPS6KA3 ENSG00000249307 PDE2A-AS1 ENSG00000259205 RSU1 VMA21 AC092720.1 ENSG00000279923 LRRIQ3 UBR3 EFHB GET1 ZNF570 ZNF286A RGS2 ENSG00000267287 PPP6C SLC5A3 ENSG00000232503 MKS1 RALY ENSG00000279691 LRCOL1 TMEM100 MARCKS
RPS2P24 DUS3L CRYBG3 KIF27 ZFPM2 ENSG00000225975 ENSG00000213434 MESD ENSG00000282988 SLC35E4 STAP2 ENSG00000266013 CDKN1A ENSG00000272677 MIR1250 KDELR3 ENSG00000256044 MFAP1 PNPLA4 LINGO1 AIFM1 DNAI4 GDNF CC2D1B ATP1B3
RASL10B AL139123.1 AC079315.1 NDOR1 ENSG00000254860 LDLRAD3 LCN8 KANSL1-AS1 AC006058.3 ZNF629 LTA AFG2B NCF1 SPTY2D1 TBL1Y ENSG00000259709 ZC3H10 GJB3 TRAJ27 GGH MIR659 AHCYL2 BIRC2 SLC25A20 NUDT14
AC133919.1 RPL21P82 GABRB2 FLT3 WWP1-AS1 FOXP1 LOC100506235 PPP4R2 LMO7 AC011601.1 ZBED6 LRRTM3 KCTD2 LOC101928525 ENSG00000283577 MT-TC CNTRL LOC105375610 DACT3-AS1 CASC2 TVP23B STRADA PGR SFT2D1 DRG2
CNGA1 MIR548XHG CCKBR ENSG00000254333 PHOX2A EIF4G1 ARF3 MIR615 SATB1 ENSG00000232727 ENSG00000225981 CBLC TDRD1 ASF1A GP9 C1orf216 UBAC2 DUS1L IGFBP3 ZSWIM6 NOL7 TACC3 SLC38A9 TRIM8 SLK
C3orf62 CHMP4B ENSG00000224195 ACOX2 PNPT1 ROPN1L AC004156.1 TLR3 TSSC4 CCDC124 RCAN1 ANXA8L1 ENSG00000228218 RPS20P28 GIRGL CCK TAMM41 GATA5 NUP210 MRPS6 ENSG00000249216 TBC1D20 RNU6-94P EMC9 HAX1
HEATR1 CLIP1 FFAR2 DENND5B-AS1 UST CNOT10 CCNJL MCAT AARS2 AC147067.1 ENSG00000261606 GIGYF2 IFNAR1 KAT6B ENSG00000279641 TADA2B HMGXB4 AC011498.6 RAD18 CXXC4-AS1 DCAF8 FAM53B PLOD1 SYMPK ZNF239
SRP54 ABCG2 KLHL35 SMPD1 STX12 PMS2P4 PRSS29P RN7SKP210 PGRMC1 VPS26B HK1 FOXD3 ATP6V0C FEZF2 BEND4 NBPF26 GABPA ENSG00000205018 AZGP1P2 TLCD4 DCP1A TIPE1 ENSG00000275359 RPL38 ATXN8OS
KIF3A CRADD KYAT1 RBMXL2 EFNB1 KBTBD11-AS1 SAE1 SGCE DENND1A RBM33 IMPACT AC015795.1 PYM1 TM9SF1 PDPN ABHD11 THOC6 SLC25A48 PCDHA8 ADRM1 PTK6 SFSWAP NUDT21 PRR15L PLIN4
ENSG00000259333 MRGPRF-AS1 NUP214 PRELP ENSG00000225774 SERPING1 ENSG00000274823 CYSRT1 UBL4A ENSG00000269151 CABP2 STAMBPL1 SARM1 YRDC SNORA48 BLMH MYL6B-AS1 NECTIN1 ENSG00000227014 ARRB2 RNASEH2A LOC101929104 KRR1 AC090589.2 PTCH2
MAP3K1 NEUID JMJD7-PLA2G4B PTGDS FSBP LKAAEAR1 NREP RN7SL698P CLBA1 C2 RABL2A ZNF81 AC099509.2 CORIN RPS6KB2 ENSG00000236890 ENSG00000238150 UBR2 ENSG00000239828 MIR4754 ANKRD20A5P ENSG00000271581 ENSG00000235681 STAB1 POLR2D
CCPG1 DBP CMPK2 SLC45A2 TIA1 ENSG00000163602 CIB2 MIR6799 COLGALT1 SLC30A5 CDKAL1 AC092944.1 AC040914.1 CLHC1 CSNK1E PNRC1 LRRC38 ENSG00000282827 HNRNPUL1 CCDC169-SOHLH2 RPP25L C12orf42 ANKRD53 ENSG00000227946 DGUOK-AS1
LINC01585 ALPK1 RPTOR ENSG00000235354 MYO19 MINK1 ITGA11 GPC5 ENSG00000254553 ATP11B TCAIM BEND6 ENSG00000227295 PXMP4 TLCD3A VILL ENSG00000105793 ZNF575 PROSER1 CALM3 BAX ENSG00000223768 TTC13 PEX10 NEU1
RNA5SP152 AC079384.1 HIST1H3B TMEM139 SDK1 MIR99AHG ENSG00000244036 FIS1 C8orf44 FBXO36 ENSG00000232098 PRPS2 TULP3 AL133481.1 RAB5IF PRICKLE2 CCT6A ENSG00000280890 SNX7 PAK6-AS1 FAM117B HSPA8 OAZ1 RBM4B PHF2
GALNT7 SCN4A PTPRU BAD EPM2A ZNF852 SHISA6 ENSG00000261884 ENSG00000280097 ZEB1-AS1 LINC02303 ENPP5 PLEKHA4 TSPYL1 CLEC16A SNORD105 CFL1 SFTPB FOXJ2 FAM91A1 ENSG00000245468 ZNF8 AC079834.2 WDR41 AGAP1
ENSG00000272853 AC104532.2 SLC29A4P2 AL160291.1 ENSG00000270533 LLPH-DT RNY1P11 ASTN2 PCDH12 PER3 CCDC91 DONSON SLC39A4 ENSG00000223478 VARS2 KCNK13 GSDMB LINC02282 FBXO43 ALDH1A3-AS1 ZNF799 TRIAP1 H2BC21 UNC5C HEBP1
DDX52 AC233280.1 PKNOX2-DT ENSG00000232202 MIR34C ZNF436 BTBD9 SLC12A4 DGCR6L ENSG00000267375 ANKS3 AL645608.7 TTLL3 LBHD2 ENSG00000260669 ZNF622 KNCN INCENP CCDC8 STK31 DBI AP001178.1 ZNF229 TNFSF9 CNOT9
PCGF1 CHD2 CROT BRWD1 ENSG00000254483 ARHGAP45 NLN ASPH CYTH1 LIME1 LARP6 AC084125.1 AC002310.4 ANKRD36C A1CF PRORP CTDSP2 PEAK3 LOC102724135 SRPX EARS2 ARMC2 AC013553.3 RPS23 PGAM5
PODN EIF4A2 LMAN2 MECOM NR2F1-AS1 ENSG00000280247 AC093484.2 ENSG00000239969 FAM221A PAQR9 CEP131 SLC25A16 TRMT10C LINC02764 TEAD3 CREB1 HPCAL4 TMOD3 H3-5 AC105046.1 GRIA3 UBA2 COXFA4 PKHD1L1 ENSG00000264545
AKR7A2 MED25 DELE1 KIF18B SPNS2 RNFT2 LINC01849 PSMB3 LINC01082 GARIN1B LINC00261 RHOBTB2 ENSG00000197692 ENSG00000214077 ENSG00000258384 ENSG00000267147 AKAP7 MIR1323 SNORA61 IER3 GRM3 CKLF TMEM167B TSTD1 PRKCI
PLCB3 RNF215 ENSG00000272980 ENSG00000258740 AC004877.1 ENSG00000273750 ENSG00000264570 DDX53 KCNIP3 TECPR2 SVBP ACAP1 LMNTD2 FIGNL1 CARS2 TNNT3 ADORA2B AC026583.1 RINT1 ELOBP2 ARMC5 CXXC1 PHF5A MTHFD1L IER5
PARP10 DNAJA4 CNIH1 AC012574.1 H2AC20 PAXIP1 NPAS1 RBM20 SOCS3 NSUN4 HAAO FXYD4 ALDH3A2 SRSF2 CSGALNACT1 ENSG00000275674 MEX3C MTHFR PAFAH1B2 DSE LIN37 GALNT6 JKAMP MCMBP RPL29
FAXDC2 GPR78 RPS17P3 AMOTL1 ENSG00000207922 CPPED1 ZDHHC18 ENSG00000274547 RPL23AP7 GNB1L KLF2P4 ABCG1 FIBP GTF3C6 SDHAF2 TMEM272 RPL10A CCDC184 BSND WDFY3-AS2 TMEM54 AC073912.2 BMP2K ADGRG3 ITGB4
RNF128 SCAF4 NTS AC016526.4 LOC101927468 LIPT2-AS1 ZNF800 VSNL1 DENND2C ENSG00000275630 ZNF37A NOMO3 LOC124900291 ZBTB26 CHST8 C14orf132 PHLDB1 LINC01750 ENSG00000242735 BBOF1 AL158835.2 DUSP1 ANKRD49 TMEM86B KIAA0319
CDKN2AIP TSGA10IP ZNF234 AC107373.2 MADD AC112236.2 SUPT5H VDAC2 USP6NL AL354707.1 UGDH ENSG00000237380 AC051649.1 AC005972.3 NR1H3 ENSG00000276141 AC009120.2 PLAT AL157400.5 SPAG4 PKP4 AC010422.2 LRP2BP ME1 RPA1
ZNF26 ASAH2B ACY1 FAR2P2 UFC1 PEX26 COXFA4L3 ZC3H7B PRELID3B PPM1M NEIL2 HERPUD2 RBM12B-DT PELATON MCOLN2 LOC101927143 PIAS4 ENSG00000258957 RUNX3 COMMD2 ENSG00000283234 ENSG00000237352 DBIL5P FDX2 SBF2-AS1
CD93 COL22A1 MMP14 ENSG00000281501 DANCR P2RX5 LINC01090 AC008667.4 MAN1B1-DT RTN4RL1 RPL39 EFHD1 POLR1F SDHC ENSG00000262587 ARID2 C19orf53 CDIPTOSP EHMT1 NACA PCDHGB7 AGBL4-AS1 ATP8B5P ENSG00000260608 DCUN1D4
PDE6D AL161785.3 FBXO22 CYP4X1 ZNF619 PARP8 TCTN1 PWWP2B GRK3-AS1 ENSG00000254854 C6orf118 EXOC8 MIR4746 CDC25A AC097724.1 THAP9 ENSG00000239556 RSPO3 UPP2 ENSG00000213731 RNF8 AGO1 AC118553.1 MEOX1 RNVU1-27
NDST4 SNORA24B GYPE IZUMO2 ENSG00000248925 C2orf76 GCSH MORN3 AL359397.1 NDUFS4 ENSG00000279748 SAMD15 ENSG00000220666 CCDC92 LTF RNLS MED24 GULP1 TCN2 HNRNPA1P49 NADK QSER1 KLHL31 BTN2A2 OBSL1
DHX30 AC026202.3 TRIM23 TNFRSF10D AC009118.2 PBLD DSC2 CFL1P1 RNPC3-DT YWHAB FAM78A CLYBL COPS2 CNTD1 RNA5S12 TBC1D22B SAPCD1 MIR6769B AD000671.3 ASB9 THAP11 IFT140 CCL20 ENSG00000271022 FSAF1
OXR1 DNAJC25 ENSG00000242992 SLC38A7 LINC02154 MAMLD1 CAPN14 NACC1 EOLA1-DT PDE1B SNORA44 AL121820.2 MKNK2 ANKRD50 ENSG00000213204 CEP135 AC005082.1 NLRP12 ENSG00000240002 ZNF233 TIMM8B MSH5-SAPCD1 YEATS4 RFX6 FBXO34
SEPTIN7-DT MORN5 TNRC6C KIN DCTN5 ORC3 AC022784.3 CSPG5 STK4 PPP6R2 FGA LINC01149 RNVU1-15 PKDREJ SLC17A4 SLC6A7 TMBIM1 UBASH3B LINC00904 SNUPN RNA5-8SP5 AP005432.2 RAMP3 AC087045.2 SPARC
TICAM1 MRPS31P5 TIRAP-AS1 AKR1C1 SLC30A6 AL450344.3 TPRG1LP1 RNU2-17P BTRC EAF1 OCRL ALDH1A2 EEF1AKMT2 TMED7-TICAM2 ENSG00000231808 ENSG00000252850 PPP1R14B DNAJC22 TNC GCGR MIR219A2HG MEX3D ZBTB49 EIF2AK4 LINC02615
HEMK2 RNGTT SLC7A11-AS1 ENSG00000246100 RTTN C6orf132 CNOT2 CHKB-DT MRNIP-DT YPEL3-DT DDIT4 NINJ1 DYNLL2 PLAU PROSER2-AS1 KDELR1 NKAIN3 DNAJC1 HOMER1 CIRBP IDNK PPP4R3A AOX1 LINC00355 RET
ZNF566-AS1 BAG4 ZNF483 IMP4 ZFAND4 KCNA6-AS1 ENSG00000259164 ALDH1A3 AC007780.1 HTD2 AMPD3 INSL4 DERL2 BCAN-AS2 HIPK1 RHOV LOC101927822 ZNF571-AS1 TARS3 SMOC1 ZNF502 PPM1D AC103591.3 EOLA1 CEP78
LONRF1 LONP1 PAX6 BRCA2 PRR29-AS1 HMX2 ASNS CEBPZOS SNAI3 HPD DDX39A ASS1 ASCL2 CKB PSMA3-AS1 TRIB1 NPY UCHL5 UPF1 TNFSF12 GIGYF1 B3GALT9 GSK3B-DT AC105020.6 ENSG00000267446
FAM217A LRRTM4 TOP6BL MIR3646 CACNB3 ENSG00000248993 TJP2 TOR1B TOX4 TENT4A EIF3E ENSG00000254966 LINC01162 DCAF4L2 ENSG00000253288 AP000864.1 RBPMS-AS1 TMEM201 CTF1 ENSG00000273537 ZNF774 MBD1 ASAP3 ENSG00000226803 AC023300.1
DEPDC1B PTPN6 LRP1 AF241728.1 AL160408.2 RGL3 ARHGEF6 HTATIP2 DNAJB6 PLA2G15 ARC GNG5 AC009133.2 TBP DYNC1I1 NUDT19 AC099541.1 GPR68 CPT1C ENSG00000262950 WDR26 LOC112268270 ENSG00000260641 AC027682.6 ENSG00000269307
AC023824.1 ENSG00000256566 MIR153-1 INTS9 MUC20 ENSG00000229400 FTH1 KCNJ11 AAMP LRRC52 IKBKB ALG10 AL354892.1 LINC00896 SHISA9 LRP10 NR4A2 KDM7A-DT AC127024.3 DNAJB4 ENSG00000281937 CCDC59 ACADVL LOC107986749 ENSG00000172974
ENSG00000235214 LINC01565 AC145207.1 P3H1 MAFTRR ALG6 TCHP PARAIL TEFM SBF1 ENSG00000279009 MIR365BHG PPP4R3B-DT CCZ1B RASGRP4 FGL1 NATD1 CEP112 FAM230E MYDGF BASP1-AS1 LRRC46 ATP13A1 RLN1 AC138207.4
ENSG00000251151 AC104129.1 SART1 ENSG00000253394 KCNJ12 LHB ADSL SSTR5-AS1 HDAC2 U2AF1L4 MIR6797 ANAPC13 ENSG00000280916 BMPER NIFK ENSG00000280414 C11orf52 GPR55 AC107980.1 ZNF460-AS1 PRR23C NECAP1 SLC17A5 HBE1 NUDCD2
KCNAB2 ELOVL5 TRIB2 WHR1 METTL17 ASB7 CCNE2 DOCK9 DR1 ABTB2 ATP2A1-AS1 GCNT1 RPL37P19 INTS15 COMMD7 TIGD7 ENSG00000280121 ANO7 EPIC1 ZNF783 PRR13 CHMP4A AC010487.3 HCN2 PRSS3P3
CATSPERD GRM2 POLR1HASP ST7L ZNF638 HAUS5 NOP14 LSM3 GLRA3 KCNQ2 SLC4A8 AL512357.1 SRSF1 ST6GALNAC3 AC145207.2 SCLT1 SLC7A6OS ENSG00000236341 LOC105371762 UBE2J2 MOSMO KIAA0513 DDX19A ERMARD NCBP2
DNAJC18 CALR3 ENSG00000227482 CCN2 TTC23-AS1 SLC7A3 GSTZ1 ENSG00000225813 SMG1P1 ENTPD8 CFAP299 ENSG00000273184 LCN10 UQCC5 ENSG00000267360 ENSG00000186493 DECR2 CDK17 AL139317.3 STARD10 ENSG00000256500 TEDC2-AS1 ENSG00000253395 C1RL-AS1 ENSG00000243832
USP6 AP002433.1 FMNL3 ENSG00000225205 NDC1 STX16 NEK11 ABCC12 TPI1P2 SORL1 IGLV3-21 SNORD59A SLC75A1 RHOH SECISBP2 NCOR1 CFAP96 AC093152.1 LMTK2 ENSG00000244301 ACSF2 HIC1 ENSG00000246095 NR2F2-AS1 TCFL5
ZNF33A ARHGEF7-AS2 WNT10B CLDN18 AC100830.2 XRN1 GLRB ENSG00000246560 ZSCAN16 BRME1 RYR1 LINC00240 LHX3 LOC645967 KIF7 TIRAP SAMD9L TRAF3IP2 ENSG00000149557 ZC3H14 SKP2 DPM3 ENSG00000278041 ZNF76 PTPRC
LACTB2-AS1 ENSG00000198658 MESP2 CGB1 ENSG00000282996 RUNDC1 PPP1R1C USF3 SGCA PNO1 C8orf76 CFAP77 STK36 GNB3 ENSG00000225880 ERAP1 RRAGA RN7SL708P PREP-AS1 IGDCC3 APOOL ZBTB20-AS4 AC068205.1 PPM1H MIR3188
RABIF EEF1A1P45 KLHL6 MIMT1 FDXACB1 LOC101927609 ATP6V1G2 ENSG00000267142 KRT8P12 RAB1A HSPA6 GNPDA1 ENSG00000227638 ENSG00000271250 EGLN1 ENSG00000264772 SNCB FRG1 ZBTB4 MAP3K12 FBXO38 APTR CEP162 CDC16 MRPS34
SNORD43 RTL8C ENSG00000268364 ENSG00000259843 MIR6754 MAPK3 TPTE2-AS1 MIR924HG RNA5SP530 GABPB2 TRAPPC6B HCG4P8 ENSG00000280040 MIR4795 CD44 RNA5SP155 ADAM17 RALGDS VPS72 NME2 INPP4A RPS6KB1 CD27-AS1 TRIM33 CAB39L
MIR4486 ENSG00000213630 PIK3CD-AS1 NIF3L1 RN7SKP276 C2orf80 CA12 UCK1 FBL GCLM URM1 KCNF1 AMZ2 ENSG00000226212 ZNF516-AS1 NRBP2 AC126696.1 HYMAI ENSG00000283283 LRRC8D NAAA AC092675.2 TBC1D15 H4C6 ENSG00000205971
ENSG00000259215 AL352977.1 PIGX RTRAF ENSG00000237054 HEIH CHSY1 PSMC1 PTPRD ADRA1D ENSG00000224614 STAG2 ENSG00000279813 SH3BGRL2 ASTN1 SHISA4 DUSP5 OSER1 ENSG00000276991 PTPN21 GABARAPL2 AL096828.1 LRIG3-DT SACK1H GIMAP1
PREP NPHP3-ACAD11 COPE DGAT1 NOTCH2 TMBIM6 SCGB3A1 GLCCI1 KCNMA1 VAMP7 LHFPL5 EEF1AKMT1 PRRX2-AS1 TSLIG3C SRBD1 AC027088.1 CASK ENSG00000179038 AC140725.1 PLOD3 AP001172.2 UBA6-DT SLC9D1 ZNF22-AS1 DCDC1
RPL23AP11 AC016405.2 CMC4 NKIRAS1 FAU NDUFB10 PLBD1-AS1 MIR302CHG ENSG00000274430 MIR4690 ENSG00000213177 IL40 ENSG00000235237 JTB-DT FIGNL2-DT CHST3 POLQ ZMYND10 ALDH1B1 WDSUB1 CWC25 SRGAP2C SPAG1 ENSG00000197943 ENSG00000258101
ZNF565 LOC780529 TRIM13 FAM153CP RAB17 ENSG00000255330 JMJD4 ENSG00000265136 DYNC2H1 TRIM55 FGF10 ARHGDIB SAP25 ENSG00000176933 MST1L TALDO1 MIR190B FOXP4 KCND2 EP400 CTSG MBLAC2 ENSG00000258592 TBC1D32 MTERF4
CBR1 RBMXL1 ZNF232 NUP93 ENSG00000234076 AK4 NPHP3 KLRC2 DIAPH1 FAM13C AC008734.2 FOXI3 AL358473.1 ABCB10 ECI1 GTF3C1 SLC35D3 UCP2 PRDM9 ENSG00000142539 ENSG00000167774 TSLIG3B AC007029.1 PPP1R26-AS1 VAMP2
IGHJ3 EVI2B SERPINB5 LEKR1 GGT1 LCORL MAGOH BTBD10 AC239799.1 ZIC4 SEC31B GAD2 ITGB2-AS1 NIPSNAP2 AKR1C3 STARD3 FNBP4 CDC42SE1 CCDC163 IRX6 PAICS LOC124906346 AC023790.2 LINC00612 FES
ERN1 NLRP6 SNORD48 AC254633.1 CPB2-AS1 CREG1 CX3CR1 LINC00624 FAM168A IGLCOR22-2 TAB1 RAI14 DCAF17 FLJ13224 ZNF860 TUBD1 NTN5 ERGIC3 PCSK1 NT5C1B FBH1 RNASEK-C17orf49 NPM1 POLR2J2 DCAF4
MAP3K11 RNF167 PKMYT1 GARNL3 TNPO1 SMIM14 LINC02644 OPN3 RASSF4 ZNF778-DT ADCK5 PCDHB4 SPINT1-AS1 ENSG00000225864 KL SLC30A4 STAG3L1 CFAP418-AS1 ENSG00000279792 MEMO1P4 ZNF337-AS1 KIF5B MTRFR ENSG00000250349 ENSG00000246334
RABEP1 TXN TRAPPC8 SPTBN4 PYCR2 SDC1 PPARGC1A ENSG00000270754 ENSG00000224063 ENSG00000232412 EIF4G2 ENSG00000267191 TCF3 SRRT RNA5SP324 S100A9 TRIM17 PYGM INSM2 LHFPL2 ENSG00000227110 CBLB WHAMM LINC01775 JOSD2
HIPK2 EML5 AL109976.1 BAG3 ENSG00000253981 E2F5 LOC105376892 LIMA1 DPEP3 LINC02882 LINC00339 DTNA RNU5A-1 DNTTIP1 MTCP1 WRAP73 VPS13B HNRNPA3 PPP2R2C ENSG00000279530 ENSG00000249345 LRRC3-DT USP53 SMYD3 STAM2
GATA3 PGM5P2 ADAMTS7P1 PFDN6 RNF6 KICS2 GDF5 ENSG00000255606 SMAD1 DDX46 HSPA14 PRR4 NOL12 ZNF473 AGAP5 DIXDC1 ATG3 Z95114.4 CSTF2 CD86 SGK2 ENSG00000254699 SPTBN1 U2SURP-AS1 IL31
TMEM156 DLAT LAMTOR5-AS1 RIMS1 SPACA5 B4GALNT3 KCTD6 PHRF1 LINC01322 CABP1-DT NOL4 TMEM177 ENSG00000148362 SHISA8 HLA-A AC005837.4 DENND4A ZNF688 KLHDC9 DHFR ARID4A TCF4 MIR6753 ENSG00000251508 FMNL2
SUPT20H EEF1B2 MLYCD NFATC2IP AXIN2 ZNF699 SNTG2-AS1 CTNNA1 RIMOC1 ALG3 MPDU1-AS1 AL591845.1 ENSG00000261071 CGGBP1 CDC26 C12orf56 CEBPG AC097532.2 PRSS8 AL132642.1 RRN3 EML2-AS1 RN7SL68P ENSG00000279369 CCZ1
RNF216 STX8 TANGO2 MRPL11 ENSG00000281808 PRKAB2 CD2AP SLC36A4 H2BC7 ABCG8 RNU6-8 ADD3 ENSG00000241661 ADCY9 CLEC1A MIXL1 NOP9 MYO1B-AS1 ATP6V1G1 CSAG4 PTGR1 BTG2-DT PPP4R4 S100Z UPB1
GABARAP RAB42 GTF2F1 XK ZNF667 WDR89 AC128687.2 RPS3A CYB561 TOP1 AC011498.1 AC108134.2 ENSG00000228288 CCND1 GRAMD1C THAP9-AS1 TATDN1 ENSG00000266959 CDS1 TLX1 FGFR4 UBE2D3 CYYR1 AC007292.2 HHIP-AS1
ENSG00000257252 ENSG00000228144 ENSG00000242162 NPAS3 FYB2 PSD3 DTX2 ZNG1B ECH1 TOM1 NKD2 HGSNAT AP001442.1 LYN FAM110A MAP3K4-AS1 EDN1 AC133552.5 ENSG00000273734 TRIB3 OLFM1 MIR1284 ENSG00000275646 ZNF623 NISCH
MAP3K6 INPP5F NETO1 F11-AS1 AKR1B10 ZIC3 VPS26A CCDC181 TMEM41B OIP5 COMMD5 C17orf58 LOC101929488 PTPN13 ENSG00000228015 GP1BB NCBP2AS2 SNURF EPB41L4A TMEM44 NECTIN4 LINC02579 CDH22 ENSG00000228242 ENSG00000280607
PSMB4 ENSG00000270761 RASSF7 SLC7A2 MRPL32 LOC105372430 ENSG00000237499 SYCE3 CTAGE7P RWDD1 THOC7 RERG PHKG2 ESRRA BPI CDK4 CAMKMT PMS2CL NDUFA7 MAPRE1 RMDN1 ENSG00000250900 TSC22D2 CEP19 AL442638.1
AC244452.3 DBF4 LOC124900339 SNORD27 SNX32 HOTAIRM1 LAT2 PDYN-AS1 ZFAND1 PXMP2 PLA2G4C ZNF681 AOX2P KLHL3 MRPS10 MTHFSD COA3 CCDC152 IGF2-AS ENSG00000271707 RPL34 RHBDD2 SLIT2 TAF10 CASZ1
ACOT9 RAB32 CBARP RRAS C21orf58 PRMT7 ZNF671 PHC1 PNPLA5 LINC00662 CFAP210 LEFTY3P LOC101929657 CAPG NR1D2 USP35 WDR37 FERD3L AC090587.2 ENSG00000268510 RNPEPL1 LOC101928450 ACOT11 FAM204A LINC01993
CNTNAP2 AC026770.1 GRK5 SLC38A10 FCRLA PPP1R1A UGT8 ENSG00000261197 ZNF527 KIZ FAM81A SSH2 PCBP1 PSMG3-AS1 HMX3 SLC66A1LP NOC2LP1 RNF7 HAND2-AS1 DAO LOC105369167 CPLX2 GSTO1 DND1 RNU6-1223P
ANGPTL6 RTCA LOC124903629 AF129075.2 TERC NFIA TRAF5 FLII MT-ND2 PLEKHF1 ENSG00000179101 ADH1B STIM1-AS1 EPB41L1 AC121761.2 LRAT ZSCAN26 ZRANB2-DT ENSG00000238166 GPANK1 CCNB3 ENSG00000233766 PLAA ALKBH6 SERBP1
SIRAL1 ZNF33B THOC2 LLGL2 CWC15 CGB7 RPL13P6 LOC105375589 GEMIN7 CAPRIN1 PSMC6 FAM234A SNHG15 AXL TTC7B-AS1 AC008443.3 NOG DUX4L19 TESC NUP62 ENSG00000272078 APOBEC3C HYCC1 TES TGDS
AC244517.11 NSUN5 C16orf95 RBM5 ZNF516 CPEB1 CBX3 ARHGEF11 ZYG11A CCND2 SMCHD1 C5orf34 ENSG00000268790 ENSG00000229118 KCNJ14 SLC35E1 HM13-AS1 XYLT2 KDM6B ALG10B UBXN11 EFCC1 CACNB2 NENF MIR3613
MTRF1 GJC2 PPP1R26P1 AC127496.4 WEE1 ENSG00000260274 MAK16 ENSG00000234685 GFI1B DIMT1 UBE2Q2P7 SH2D6 CCDC78 PER2 CCNYL2 ANKRD10 NUDT8 MRO ENSG00000253954 CCDC126 TTC39C YWHAG ENSG00000255339 FAM222A-AS1 WASHC3
TMOD1 ENSG00000253695 CRY1 RPUSD2 MIR3681HG SACS LOC101928565 GLYR1 ATP8B1 CES4A ENSG00000253884 ENSG00000273796 SNORD66 PI4K2A MIF PAWRP1 SERGEF ENSG00000229303 H2AC12 TMEM158 ENSG00000198788 C17orf113 HTT AC124276.1 KIAA0586
TPBG LBX2-AS1 UPF3B ATP1A1-AS1 NUF2 ENSG00000214975 AL162258.2 ENSG00000238123 PYCR3 ZNF337 CASTOR2 CCDC137 LINC02018 COPS5 AMFR GSTT4 TICRR DTNBP1 ENSG00000268149 TWIST1 AC005920.1 ENSG00000233524 ENSG00000179342 CD27 CD226
AL160411.1 CDCA7 EID1 ENSG00000260338 ALOXE3 ECEL1 ENSG00000266969 ENSG00000235013 LONRF3 ENSG00000235665 DEF6 EMILIN2 ZNF543 ALG1L10P ENSG00000225259 SPECC1-DT CACHD1 BCDIN3D NTN1 KAZALD1 ENSG00000224418 P4HB AC011484.1 PPIG DTL

Factor: TAF1 (TATA-box binding protein associated factor 1)
